GO term: mitotic DNA-templated DNA replication
Species: Macaca mulatta
Database: Gene Ontology annotations
Description: A DNA replication process that uses parental DNA as a template for the DNA-dependent DNA polymerases that synthesize the new strands during the mitotic cell cycle.
Identifier: GO:1990506
Synonyms: mitotic DNA-dependent DNA replication
Parent terms: is a mitotic DNA replication
Aspect: biological process
Evidence codes: IEA electronic annotation

Genes annotated directly (1):
- RECQL5 (RecQ like helicase 5): involved in, IEA
